MSGN1 (mesogenin 1)
Homo sapiens, ChEA3 tissue library, circulatory

Content: genes co-expressed with the factor in samples of this tissue

Co-expressed genes (300):
OR1M1, OR4K14, RP1-81D8.5, KIF2B, OR4X1, KRTAP19-3, CYCTP, DNM1P49, HMHB1, IFNA10, KRTAP9-8, OR7D4, REG3G, RP1-281E18.1, RP11-168J5.2, RP11-408E5.4, RP11-51L5.7, RP11-805L22.1, SOCS2P1, TRIM77BP, ZCCHC13, OR10G1P, RP11-1H8.6, RP11-513D4.3, KRTAP4-4,
OR4A11P, OR8B8, IQCF5, OR5BS1, GLYCAM1, RP11-1166P10.8, SNX3P1Y, OR7G3, SETD6P1, OR5A1, AC011513.3, OR51A7, OR52E2, RP11-88L20.1, AC007908.1, OR3A5P, RP11-3M1.3, OR51S1, TRAV7, KRTAP20-4, OR2T34, TPRX1P1, OR51G1, KRTAP6-3, OR2T29,
TRAV25, HNRNPMP2, OR13H1, TRBV25OR9-2, IFNA14, CRYGB, OR2T5, VN1R40P, OR56A1, SPPL2C, CATSPER4, TAAR5, DEFB118, PADI6, ZNRF4, KCNK16, GJB1, OR4S2, OR5D18, CXorf66, OR5V1, OR8K5, OR8G1, CDX4, TEKTL1,
OR51A4, TM4SF5, KLK12, MRM3P1, FAM181A, OR2Y1, OR4B1, ISX, OR2T3, HTR1A, KRTAP10-2, KRTAP10-8, FEZF1, SLC6A18, OR2G3, CLDN25, MRGPRG, PRM2, RP11-293B20.2, OR4D6, ACTRT2, BPIFB2, RP1-200G19.1, TCP11X1, NEUROG3,
KIR2DL1, CST9, KRT76, OR4S1, IGHV3OR16-15, OR52A1, LGALS16, OR13A1, ATOH1, AC104451.2, ANHX, OR14A2, FRG2EP, RP11-216M21.9, OR10H5, KRT85, NXF2, FAM236A, OR4L1, KRT71, LMX1A, KRT33A, OR10D3, DEFB126, KIR2DL3,
MRGPRX1, IGHV1OR21-1, CCT8L2, KRTAP16-1, OR52E4, INS, HOXD12, TRAV1-1, RETNLB, OLIG3, OR4D10, OR1G1, CRYGC, S100A7P3, OR4K17, OR5AU1, OR5J2, OR51D1, SLC6A19, CYP2A7P1, OR8B4, TRIM42, CBY2, RP11-583F24.4, GLYATL3,
RP11-529P9.1, OR10P1, AC004899.3, ZNF648, FCN2, OR6V1, MORC1, CPXCR1, COL6A5, OR10G8, RP5-859I17.3, TMEM247, OR56A3, VN1R4, GRXCR1, EIF4E1B, FAM47A, NUP210P1, DEFB119, KIR3DL3, MS4A18, LRRC52, OR13C2, KRTAP10-4, RFX6,
TGIF2LX, OR2AJ1, PGLYRP3, LRFN2, WFDC10A, ALOX15P2, LINC02572, SEMG2, MAGEB4, RNF17, SLC22A12, OR4D9, FGF4, OR10H4, TFAMP2, RP11-257I8.1, OR4M1, TGM6, ALPI, NEUROG1, OR11G2, GPR31, CRHR1, TUBA3GP, NLRP4,
RP11-1137G4.4, LRIT1, OR52K2, OR6B2, ZNF971P, PRSS56, UMOD, PCDH8, MAS1L, ADGRA1, OR52A4P, OR14K1, MYF6, SLC22A24, PRG3, HTR3D, TRAV29DV5, AVPR1B, SPMIP7, CLRN2, OR6B1, RP11-1033H12.3, GSTA3, NEU2, H4C7,
PRAMEF12, NPVF, AC254560.1, GARIN5B, RP11-351O2.2, DSCR4, ADRA1B, BPIFA1, PCARE, PITPNM3, GOT1L1, SERPINA4, SLC22A7, GPR25, OR2A14, TBATA, NKX6-3, TMEM174, SIGLEC29P, KRTAP10-7, SCP2D1, PSKH2, OR6K2, LCE4A, AL022345.11,
CPLX2, TGM7, OTOL1, ABCG8, DRD3, SPATS1, IFNA2, OR56B3P, OR3A1, OR3A4P, OR5P3, OR52E8, OR4K13, RP11-408E1.1, RBBP8NL, KRTAP4-11, SPATA31D1, USH1C, IGLV3-9, CLEC6A, POU2AF2, OR2L5, TMEM202, LCN9, OR9I1,
LRRC30, PDHA2, SPINK2, GPR149, KRTAP10-11, RTL4, OR10K1, CRCT1, LCN8, OR51F2, SMR3B, TGIF2LY, PLSCR5, SLC17A1, DSG1, AGXT2, LCE2D, HERC2P3, OCM2, RTP2, OR52R1, OR8U3, MC3R, RP11-93O17.1, WNT1
